Gene list: T cell proliferation (GO:0042098)
Species: Danio rerio
Database: FishEnrichr library GO Biological Process GeneRIF Predicted zscore
Set type: genes predicted for the term from their co-expression with genes already linked to it

Genes (89):
- arl6ip1 (ARL6 interacting reticulophagy regulator 1)
- atp6v1b2a (ATPase H+ transporting V1 subunit B2a)
- bbs1 (Bardet-Biedl syndrome 1)
- bdh2 (3-hydroxybutyrate dehydrogenase 2)
- calb2b (calbindin 2b)
- camk1da (calcium/calmodulin dependent protein kinase IDa)
- cdc14aa (cell division cycle 14Aa)
- chrna6 (cholinergic receptor, nicotinic, alpha 6)
- cntn1b (contactin 1b)
- csf3a (colony stimulating factor 3 (granulocyte) a)
- ebf3a (EBF transcription factor 3a)
- elocb (elongin C paralog b)
- elovl4b (ELOVL fatty acid elongase 4b)
- enpp1 (ectonucleotide pyrophosphatase/phosphodiesterase 1)
- entpd1 (ectonucleoside triphosphate diphosphohydrolase 1)
- fabp7a (fatty acid binding protein 7, brain, a)
- fezf2 (FEZ family zinc finger 2)
- foxo4 (forkhead box O4)
- fscn2b (fascin actin-bundling protein 2, retinal b)
- fus (FUS DNA/RNA binding protein)
- fzd2 (frizzled class receptor 2)
- gatd3l (glutamine amidotransferase class 1 domain containing 3, like)
- gbx2 (gastrulation brain homeobox 2)
- gja10b (gap junction protein alpha 10 b)
- gjd2b (gap junction protein delta 2b)
- gnb1a (G protein subunit beta 1a)
- gnb5b (G protein subunit beta 5b)
- grna (granulin a)
- gsk3ba (glycogen synthase kinase 3 beta, genome duplicate a)
- guca1ab.1 (guanylate cyclase activator 1Ab.1)
- hmx1 (H6 family homeobox 1)
- hs3st3l (heparan sulfate (glucosamine) 3-O-sulfotransferase 3-like)
- il1b (interleukin 1, beta)
- inab (internexin neuronal intermediate filament protein, alpha b)
- inhbb (inhibin subunit beta B)
- irx4a (iroquois homeobox 4a)
- isl1a (ISL LIM homeobox 1a)
- lhx4 (LIM homeobox 4)
- lpp (LIM domain containing preferred translocation partner in lipoma)
- lyn (LYN proto-oncogene, Src family tyrosine kinase)
- mab21l1 (mab-21-like 1)
- mafba (MAF bZIP transcription factor Ba)
- map1b (microtubule-associated protein 1B)
- marchf8 (membrane-associated ring finger (C3HC4) 8)
- mcamb (melanoma cell adhesion molecule b)
- mdka (midkine a)
- mlc1 (modulator of VRAC current 1)
- mpeg1.1 (macrophage expressed 1, tandem duplicate 1)
- ndrg4 (NDRG family member 4)
- nme2a (NME/NM23 nucleoside diphosphate kinase 2a)
- nqo1 (NAD(P)H dehydrogenase, quinone 1)
- nr2f1a (nuclear receptor subfamily 2, group F, member 1a)
- opn1lw1 (opsin 1 (cone pigments), long-wave-sensitive, 1)
- opn1lw2 (opsin 1 (cone pigments), long-wave-sensitive, 2)
- opn4.1 (opsin 4.1)
- otpb (orthopedia homeobox b)
- pax6a (paired box 6a)
- pax6b (paired box 6b)
- pdcd4b (programmed cell death 4b)
- pde6c (phosphodiesterase 6C, cGMP-specific, cone, alpha prime)
- pmaip1 (phorbol-12-myristate-13-acetate-induced protein 1)
- prnpa (prion protein a (Kanno blood group))
- ptmaa (prothymosin alpha a)
- ptpn6 (protein tyrosine phosphatase non-receptor type 6)
- rab1ab (RAB1A, member RAS oncogene family b)
- rap1b (RAP1B, member of RAS oncogene family)
- rbp3 (retinol binding protein 3)
- rgs2 (regulator of G protein signaling 2)
- rho (rhodopsin)
- rhol (rhodopsin, like)
- robo2 (roundabout, axon guidance receptor, homolog 2 (Drosophila))
- septin9b (septin 9b)
- six3b (SIX homeobox 3b)
- six7 (SIX homeobox 7)
- slc17a7a (solute carrier family 17 member 7a)
- slc20a1b (solute carrier family 20 member 1b)
- slc6a9 (solute carrier family 6 member 9)
- slc7a7 (solute carrier family 7 member 7)
- snx5 (sorting nexin 5)
- srgap2 (SLIT-ROBO Rho GTPase activating protein 2)
- sting1 (stimulator of interferon response cGAMP interactor 1)
- tfap2a (transcription factor AP-2 alpha)
- thrb (thyroid hormone receptor beta)
- tmsb4x (thymosin beta 4 X-linked)
- tnfb (tumor necrosis factor b (TNF superfamily, member 2))
- tspan36 (tetraspanin 36)
- vsx1 (visual system homeobox 1 homolog, chx10-like)
- vsx2 (visual system homeobox 2)
- zfpm1 (zinc finger protein, FOG family member 1)
